# spironolactone

Organism: Homo sapiens
Source: Probes & Drugs

Targets (24):
- ABCB1 (ATP binding cassette subfamily B member 1): cellular pActivity 4.63
- ABCB11 (ATP binding cassette subfamily B member 11): biochemical pActivity 4.58
- ADRA1A (adrenoceptor alpha 1A): biochemical pActivity 4.98
- AR (androgen receptor): antagonist; biochemical pActivity 6.92; cellular pActivity 6.92
- CACNA1A (calcium voltage-gated channel subunit alpha1 A): inhibitor
- CACNA1C (calcium voltage-gated channel subunit alpha1 C): inhibitor
- CACNA1D (calcium voltage-gated channel subunit alpha1 D): inhibitor
- CACNA1F (calcium voltage-gated channel subunit alpha1 F): inhibitor
- CACNA1S (calcium voltage-gated channel subunit alpha1 S): inhibitor
- CACNB1 (calcium voltage-gated channel auxiliary subunit beta 1): inhibitor
- CACNB2 (calcium voltage-gated channel auxiliary subunit beta 2): inhibitor
- CACNB3 (calcium voltage-gated channel auxiliary subunit beta 3): inhibitor
- CACNB4 (calcium voltage-gated channel auxiliary subunit beta 4): inhibitor
- CHRM2 (cholinergic receptor muscarinic 2): cellular pActivity 4.58
- CYP2C19 (cytochrome P450 family 2 subfamily C member 19): cellular pActivity 5.52
- ESR1 (estrogen receptor 1): biochemical pActivity 5.24
- ESR2 (estrogen receptor 2): biochemical pActivity 5.48
- HTR2B (5-hydroxytryptamine receptor 2B): cellular pActivity 4.54
- NR1I2 (nuclear receptor subfamily 1 group I member 2): agonist
- NR3C1 (nuclear receptor subfamily 3 group C member 1): antagonist; biochemical pActivity 5.62; cellular pActivity 5.72
- NR3C2 (nuclear receptor subfamily 3 group C member 2): antagonist; biochemical pActivity 8.63; cellular pActivity 7.3; drug target
- OPRK1 (opioid receptor kappa 1): biochemical pActivity 4.83
- PGR (progesterone receptor): agonist; biochemical pActivity 6.19; cellular pActivity 6.02
- SLC47A1 (solute carrier family 47 member 1): cellular pActivity 4.73
